Organism: Mus musculus
Source: Alliance of Genome Resources curated wild-type expression
Aspect: anatomical structure

Genes expressed here (158):
- Kit: (TS21, RNA in situ) PMID:1811937
- Psg19: (TS19, RNA in situ) PMID:17576768
- Sos1: (TS20, immunohistochemistry) PMID:10675333; (TS20, RNA in situ) PMID:10675333
- Hephl1: (TS23, immunohistochemistry) PMID:20685892
- Gzmc: (TS22, RT-PCR) PMID:19228596
- Tpbpa: (TS22, RNA in situ) PMID:9806555; (TS22, RNA in situ) PMID:16579983; 70 more
- Ace: (TS26, immunohistochemistry) PMID:25249154
- Itga4: (TS15, immunohistochemistry) PMID:7526952; (TS23, immunohistochemistry) PMID:9916011
- Nos2: (TS15, RNA in situ) PMID:10333363
- Prl2c2: (TS15, RNA in situ) PMID:22987638; (TS15, RNA in situ) PMID:25446274; 1 more
- Atoh8: (TS17, RNA in situ) PMID:30301918
- Hopx: (TS15, RNA in situ) PMID:17576768
- Prss8: (TS15, RNA in situ) PMID:17174946
- Chp1: (TS17, RNA in situ) PMID:42093611; (TS17, RNA in situ); 4 more
- Mapk14: (TS17, immunohistochemistry) PMID:16135819
- Mki67: (TS15, immunohistochemistry) PMID:22987638
- Klf6: (TS26, RNA in situ) PMID:10570007; (TS20, RNA in situ) PMID:10570007; 1 more
- Hic1: (TS22, RNA in situ) PMID:21309068; (TS21, knock-in reporter) PMID:21309068; 3 more
- Rhox4b: (TS23, RNA in situ) PMID:14648851
- Mdfi: (TS22, RT-PCR) PMID:19228596
- Prl7b1: (TS15, RNA in situ) PMID:22987638
- Prl8a9: (TS17, RNA in situ) PMID:10965907; (TS19, RNA in situ) PMID:10965907; 5 more
- Prl3d1: (TS15, RNA in situ) PMID:20837524; (TS15, RNA in situ) PMID:22987638; 1 more
- Prl4a1: (TS20, RNA in situ) PMID:9389542
- Mmab: (TS17, RNA in situ) PMID:23022071
- Lifr: (TS22, RT-PCR) PMID:19228596; (TS21, immunohistochemistry) PMID:34350170
- Hoxc9: (TS26, RNA in situ) PMID:10903530; (TS19, RNA in situ) PMID:10903530
- Inhba: (TS20, immunohistochemistry) PMID:17071781
- Itga2: (TS19, immunohistochemistry) PMID:7521231; (TS20, RNA in situ) PMID:7521231
- Slc30a9: (TS17, RNA in situ) PMID:42093611; (TS13, RNA in situ) PMID:42093611; 1 more
- Prl5a1: (TS15, RNA in situ) PMID:22987638
- Dcn: (TS22, RT-PCR) PMID:19228596
- Tex19.1: (TS21, RNA in situ) PMID:22447323
- Procr: (TS19, immunohistochemistry) PMID:12195698
- Dkk1: (TS19, RNA in situ) PMID:16730481; (TS23, RNA in situ) PMID:16730481
- Cul7: (TS22, RT-PCR) PMID:19228596
- Noa1: (TS15, RNA in situ) PMID:21118999
- Mmaa: (TS17, RNA in situ) PMID:23022071
- Hmox1: (TS17, immunohistochemistry) PMID:15081633; (TS22, immunohistochemistry) PMID:15081633
- Cts8: (TS15, RNA in situ) PMID:22987638
- Mmut: (TS17, RNA in situ) PMID:23022071
- Prl: (TS21, immunohistochemistry) PMID:12556486; (TS20, immunohistochemistry) PMID:12556486
- H2az1: (TS22, RNA in situ) PMID:26363621; (TS17, RNA in situ) PMID:26363621; 2 more
- Mmp14 (matrix metallopeptidase 14 (membrane-inserted)): (TS20, RNA in situ) PMID:9325265
- Gapdh: (TS26, immunohistochemistry) PMID:28864008; (TS20, immunohistochemistry) PMID:28864008
- Akt1: (TS22, immunohistochemistry) PMID:12783884
- Bltp2: (TS13, RNA in situ) PMID:42093611; (TS17, RNA in situ) PMID:42093611; 1 more
- Prl7d1: (TS15, RNA in situ) PMID:20810566
- Meis2: (TS23, RNA in situ) PMID:10727869
- Cdx2: (TS17, RNA in situ) PMID:17576768; (TS19, immunohistochemistry) PMID:27965054; 3 more
- Prdm1 (PR domain containing 1, with ZNF domain): (TS15, knock-in reporter) PMID:22987638; (TS20, knock-in reporter) PMID:22987638; 3 more
- Hsd17b7: (TS25, RNA in situ) PMID:10650959; (TS15, immunohistochemistry) PMID:18669642; 3 more
- Kmt5a: (TS19, immunohistochemistry) PMID:37307441; (TS15, immunohistochemistry) PMID:37307441
- Rgs5: (TS15, RNA in situ) PMID:22987638
- Gjb3 (gap junction protein, beta 3): (TS21, knock-in reporter) PMID:17961533; (TS22, RT-PCR) PMID:19228596
- Hectd1 (HECT domain E3 ubiquitin protein ligase 1): (TS21, knock-in reporter) PMID:31301385
- Fn1: (TS15, immunohistochemistry) PMID:8937746
- Plau: (TS20, RNA in situ) PMID:10090151; (TS15, RNA in situ) PMID:8798151; 3 more
- Xpr1: (TS26, RNA in situ) PMID:31498925
- Ccn1: (TS19, RNA in situ) PMID:1419914; (TS20, RNA in situ) PMID:1419914
- Gcn1: (TS15, RNA in situ) PMID:42093611; (TS17, RNA in situ) PMID:42093611; 1 more
- Socs3: (TS22, RT-PCR) PMID:19228596
- Tet2: (TS24, RNA in situ) PMID:29108636; (TS26, RNA in situ) PMID:29108636; 3 more
- Tet3: (TS20, RNA in situ) PMID:29108636; (TS24, RNA in situ) PMID:29108636; 3 more
- Limk1: (TS15, RNA in situ) PMID:8541208
- Inhbb: (TS20, immunohistochemistry) PMID:17071781
- Cdkn1c: (TS22, RT-PCR) PMID:19228596; (TS22, immunohistochemistry) PMID:15664414; 4 more
- Psap: (TS23, RNA in situ) PMID:7992842
- Tec: (TS20, RNA in situ) PMID:9419413
- Itgav: (TS23, immunohistochemistry) PMID:9916011; (TS22, RT-PCR) PMID:19228596
- Igf2 (insulin-like growth factor 2): (TS22, RT-PCR) PMID:19228596
- Cdh5: (TS15, RNA in situ) PMID:8555485
- Gzmf: (TS22, RT-PCR) PMID:19228596
- Mapk1 (mitogen-activated protein kinase 1): (TS17, immunohistochemistry) PMID:16135819
- Cnr1: (TS21, immunohistochemistry) PMID:20837524
- Zfp36l3: (TS25, immunohistochemistry) PMID:26952984
- Mt1: (TS19, RNA in situ) PMID:2612380
- Tgfb3: (TS17, RNA in situ) PMID:2015789
- Ppox: (TS17, RNA in situ) PMID:42093611; (TS15, RNA in situ) PMID:42093611
- Mmp1a: (TS15, RNA in situ) PMID:22987638
- Tinagl1: (TS15, RNA in situ) PMID:22987638
- Syde1: (TS19, immunohistochemistry) PMID:27917469; (TS22, immunohistochemistry) PMID:27917469; 1 more
- H19: (TS22, RT-PCR) PMID:19228596
- Tgds: (TS15, RNA in situ) PMID:42093611; (TS13, RNA in situ) PMID:42093611; 1 more
- Dusp9: (TS17, immunohistochemistry) PMID:16135819
- Tet1 (tet methylcytosine dioxygenase 1): (TS26, RNA in situ) PMID:29108636; (TS17, RNA in situ) PMID:29108636; 3 more
- Faah: (TS21, immunohistochemistry) PMID:20837524
- Vcam1 (vascular cell adhesion molecule 1): (TS23, immunohistochemistry) PMID:9916011
- Plac1: (TS19, RNA in situ) PMID:29055961; (TS19, RNA in situ) PMID:10995572; 4 more
- Baalc: (TS21, immunohistochemistry) PMID:15749074
- Ceacam1: (TS17, RNA in situ) PMID:8896983
- Pdgfra: (TS25, RNA in situ) PMID:10419690; (TS22, knock-in reporter) PMID:12748302
- Usb1: (TS13, RNA in situ) PMID:42093611; (TS17, RNA in situ) PMID:42093611; 1 more
- Dnajb6: (TS13, knock-in reporter) PMID:10021343
- Arpc1a: (TS15, RNA in situ) PMID:42093611; (TS13, RNA in situ) PMID:42093611; 1 more
- Ceacam11 (CEA cell adhesion molecule 11): (TS25, RNA in situ) PMID:10985962; (TS20, RNA in situ) PMID:10985962; 2 more
- Htra1: (TS15, RNA in situ) PMID:25446274; (TS17, RNA in situ) PMID:25446274
- Csf2ra: (TS22, RT-PCR) PMID:19228596
- Zmym2: (TS15, RNA in situ) PMID:42093611; (TS13, RNA in situ) PMID:42093611; 1 more
- Gja1: (TS21, immunohistochemistry) PMID:17961533
- Alg3: (TS13, RNA in situ) PMID:42093611; (TS17, RNA in situ) PMID:42093611; 1 more
- Gmeb2: (TS15, RNA in situ) PMID:42093611; (TS13, RNA in situ) PMID:42093611; 1 more
- 1600012P17Rik: (TS17, RNA in situ) PMID:35486179; (TS24, RNA in situ) PMID:35486179
- Traf7: (TS13, RNA in situ) PMID:42093611; (TS17, RNA in situ) PMID:42093611; 3 more
- Gzme: (TS22, RT-PCR) PMID:19228596
- S100g: (TS26, immunohistochemistry) PMID:12815117
- Got2: (TS13, RNA in situ) PMID:42093611; (TS15, RNA in situ) PMID:42093611; 1 more
- Notch2: (TS20, RNA in situ) PMID:23665443
- Pdgfrb: (TS20, immunohistochemistry) PMID:7588258
- Rprd2: (TS15, RNA in situ) PMID:42093611; (TS13, RNA in situ) PMID:42093611; 1 more
- Atp1b1 (ATPase, Na+/K+ transporting, beta 1 polypeptide): (TS13, RNA in situ) PMID:42093611
- Stt3b: (TS13, RNA in situ) PMID:42093611; (TS17, RNA in situ) PMID:42093611; 1 more
- Tmed2: (TS17, RNA in situ) PMID:20178780; (TS15, RNA in situ) PMID:20178780
- Tfeb (transcription factor EB): (TS22, RT-PCR) PMID:19228596; (TS15, RNA in situ) PMID:16287860
- Nucb2 (nucleobindin 2): (TS15, immunohistochemistry) PMID:28855042; (TS23, immunohistochemistry) PMID:28855042; 2 more
- Timp2: (TS20, RNA in situ) PMID:9325265; (TS26, RNA in situ) PMID:10090151; 1 more
- Ncoa6: (TS22, RT-PCR) PMID:19228596
- Blvra: (TS22, immunohistochemistry) PMID:15081633
- Tfap2c: (TS19, immunohistochemistry) PMID:20404091; (TS23, RNA in situ) PMID:10727869; 4 more
- Prl7a2 (prolactin family 7, subfamily a, member 2): (TS23, RNA in situ) PMID:9389541
- Prl3b1: (TS15, RNA in situ) PMID:25446274; (TS15, RNA in situ) PMID:22987638; 2 more
- Crim1: (TS21, knock-in reporter) PMID:22225908; (TS23, knock-in reporter) PMID:22225908
- Fasl: (TS25, immunohistochemistry) PMID:9126971; (TS19, immunohistochemistry) PMID:9126971; 2 more
- Itgb3: (TS23, immunohistochemistry) PMID:9916011
- Nek6: (TS20, RNA in situ) PMID:11744387
- Flt1 (FMS-like tyrosine kinase 1): (TS22, RNA in situ) PMID:8573716; (TS20, RNA in situ) PMID:7647376; 6 more
- Ascl2: (TS19, RNA in situ) PMID:10995572; (TS15, knock-in reporter) PMID:10495277; 17 more
- Psg17: (TS23, RNA in situ) PMID:8630493
- Bap1: (TS15, immunohistochemistry) PMID:34170818
- Prl6a1: (TS22, RNA in situ) PMID:10650959; (TS20, RNA in situ) PMID:9389542; 1 more
- Rela: (TS13, RNA in situ) PMID:10402669; (TS15, RNA in situ) PMID:10402669
- S100a4: (TS13, RNA in situ) PMID:7615639
- Urm1: (TS13, RNA in situ) PMID:42093611; (TS17, RNA in situ) PMID:42093611; 1 more
- Kctd5: (TS13, RNA in situ) PMID:42093611
- Exoc3l4: (TS17, RNA in situ) PMID:42093611; (TS15, RNA in situ) PMID:42093611; 1 more
- Pcsk6: (TS15, RNA in situ) PMID:22987638
- Pdgfb: (TS20, RNA in situ) PMID:7588258; (TS20, immunohistochemistry) PMID:7588258
- Cdkn1b: (TS20, immunohistochemistry) PMID:15664414; (TS24, immunohistochemistry) PMID:15664414; 2 more
- Plvap: (TS17, immunohistochemistry) PMID:21119013
- Prl2a1: (TS21, RNA in situ) PMID:10922068; (TS15, RNA in situ) PMID:22987638
- Srf: (TS13, immunohistochemistry) PMID:17576768; (TS15, immunohistochemistry) PMID:17576768; 1 more
- Elf5: (TS19, RNA in situ) PMID:29532590
- Pcdh12: (TS23, RNA in situ) PMID:26124079
- Crh: (TS21, immunohistochemistry) PMID:34350170
- Tead4: (TS21, RNA in situ) PMID:9671946; (TS23, RNA in situ) PMID:9671946
- Hand1: (TS22, RT-PCR) PMID:19228596; (TS15, RNA in situ) PMID:20837524
- Pgm1: (TS15, RNA in situ) PMID:42093611; (TS17, RNA in situ) PMID:42093611; 1 more
- Gclc: (TS24, RNA in situ) PMID:15336720; (TS26, immunohistochemistry) PMID:15336720; 8 more
- Plac8: (TS26, RNA in situ) PMID:12758124; (TS17, RNA in situ) PMID:12758124
- Tnfrsf1a: (TS22, RNA in situ) PMID:21153132
- Timp3: (TS26, RNA in situ) PMID:10090151; (TS24, RNA in situ) PMID:10090151; 2 more
- Prl8a2: (TS25, immunohistochemistry) PMID:17177860
- Slc38a4: (TS26, immunohistochemistry) PMID:31570606; (TS17, immunohistochemistry) PMID:31570606; 2 more
- Slc7a5: (TS19, RT-PCR) PMID:19193433; (TS15, RT-PCR) PMID:19193433
- Cebpb: (TS22, RNA in situ) PMID:18448564
- Vegfa (vascular endothelial growth factor A): (TS22, RT-PCR) PMID:19228596
- Syde2: (TS26, immunohistochemistry) PMID:27917469; (TS22, immunohistochemistry) PMID:27917469; 1 more
- Tnfrsf1b: (TS22, RNA in situ) PMID:21153132

Structure: spongiotrophoblast
Identifier: EMAPA:31876
Parent terms: part of trophectoderm
